Organism: Homo sapiens
Source: Enrichr library DisGeNET
Set type: genes associated with a disease
Resource: https://www.disgenet.org

Genes (17):
ATP6AP2, ABCC8, FOXC1, REN, HP, NOTCH3, ACE, EDN1, AGTR1, ALDH2, TNFRSF13B, PLIN1, AGT, APOE, PRKCH, SORBS1, NOS3

Set: Infarction, Lacunar
